Compound: SC-560
Species: Homo sapiens
Database: DGIdb

Targets (4):
- PTGS1 (prostaglandin-endoperoxide synthase 1): inhibitor; GuideToPharmacology
- PTGS2 (prostaglandin-endoperoxide synthase 2): inhibitor; GuideToPharmacology
- CYP2C19 (cytochrome P450 family 2 subfamily C member 19): DTC
- CYP1A2 (cytochrome P450 family 1 subfamily A member 2): DTC
